Organism: Homo sapiens
Source: Enrichr library Reactome 2022
Set type: genes taking part in a curated pathway
Resource: https://reactome.org/download-data

Genes (77):
- NRAS (NRAS proto-oncogene, GTPase)
- FGF8 (fibroblast growth factor 8)
- FGF23 (fibroblast growth factor 23)
- ATP6V0A2 (ATPase H+ transporting V0 subunit a2)
- ATP6V1G3 (ATPase H+ transporting V1 subunit G3)
- ATP6V1C2 (ATPase H+ transporting V1 subunit C2)
- TCIRG1 (T cell immune regulator 1, ATPase H+ transporting V0 subunit a3)
- AKT2 (AKT serine/threonine kinase 2)
- ATP6V1A (ATPase H+ transporting V1 subunit A)
- FGFR3 (fibroblast growth factor receptor 3)
- FGF9 (fibroblast growth factor 9)
- FGF18 (fibroblast growth factor 18)
- ATP6V0E2 (ATPase H+ transporting V0 subunit e2)
- PIK3CA (phosphatidylinositol-4,5-bisphosphate 3-kinase catalytic subunit alpha)
- ATP6V1B2 (ATPase H+ transporting V1 subunit B2)
- PIK3R4 (phosphoinositide-3-kinase regulatory subunit 4)
- THEM4 (thioesterase superfamily member 4)
- INSR (insulin receptor)
- GRB2 (growth factor receptor bound protein 2)
- FLT3 (fms related receptor tyrosine kinase 3)
- FGFR2 (fibroblast growth factor receptor 2)
- ATP6V0B (ATPase H+ transporting V0 subunit b)
- GAB2 (GRB2 associated binding protein 2)
- FGF16 (fibroblast growth factor 16)
- PIK3C3 (phosphatidylinositol 3-kinase catalytic subunit type 3)
- ATP6V1G2 (ATPase H+ transporting V1 subunit G2)
- ATP6V1E2 (ATPase H+ transporting V1 subunit E2)
- ATP6V1E1 (ATPase H+ transporting V1 subunit E1)
- ATP6V1D (ATPase H+ transporting V1 subunit D)
- HRAS (HRas proto-oncogene, GTPase)
- MAPK1 (mitogen-activated protein kinase 1)
- FGF10 (fibroblast growth factor 10)
- ATP6V0A1 (ATPase H+ transporting V0 subunit a1)
- FGFR4 (fibroblast growth factor receptor 4)
- FLT3LG (fms related receptor tyrosine kinase 3 ligand)
- PTPN11 (protein tyrosine phosphatase non-receptor type 11)
- FGF13 (fibroblast growth factor 13)
- KLB (klotho beta)
- FGF7 (fibroblast growth factor 7)
- ATP6V1H (ATPase H+ transporting V1 subunit H)
- ATP6V0D2 (ATPase H+ transporting V0 subunit d2)
- ATP6V1F (ATPase H+ transporting V1 subunit F)
- PIK3R1 (phosphoinositide-3-kinase regulatory subunit 1)
- FGF22 (fibroblast growth factor 22)
- PIK3CB (phosphatidylinositol-4,5-bisphosphate 3-kinase catalytic subunit beta)
- ATP6V0A4 (ATPase H+ transporting V0 subunit a4)
- INS (insulin)
- FGF6 (fibroblast growth factor 6)
- PDPK1 (3-phosphoinositide dependent protein kinase 1)
- KL (klotho)
- FGF19 (fibroblast growth factor 19)
- FGF3 (fibroblast growth factor 3)
- ATP6AP1 (ATPase H+ transporting accessory protein 1)
- FGF17 (fibroblast growth factor 17)
- PIGU (phosphatidylinositol glycan anchor biosynthesis class U)
- SHC1 (SHC adaptor protein 1)
- FGFR1 (fibroblast growth factor receptor 1)
- ATP6V0D1 (ATPase H+ transporting V0 subunit d1)
- PIK3R2 (phosphoinositide-3-kinase regulatory subunit 2)
- ATP6V1B1 (ATPase H+ transporting V1 subunit B1)
- TRIB3 (tribbles pseudokinase 3)
- ATP6V0C (ATPase H+ transporting V0 subunit c)
- IRS1 (insulin receptor substrate 1)
- FGF4 (fibroblast growth factor 4)
- FGF20 (fibroblast growth factor 20)
- FGF1 (fibroblast growth factor 1)
- ATP6V0E1 (ATPase H+ transporting V0 subunit e1)
- FRS2 (fibroblast growth factor receptor substrate 2)
- IRS2 (insulin receptor substrate 2)
- MAPK3 (mitogen-activated protein kinase 3)
- FGF5 (fibroblast growth factor 5)
- PDE3B (phosphodiesterase 3B)
- SOS1 (SOS Ras/Rac guanine nucleotide exchange factor 1)
- ATP6V1C1 (ATPase H+ transporting V1 subunit C1)
- TLR9 (toll like receptor 9)
- ATP6V1G1 (ATPase H+ transporting V1 subunit G1)
- GRB10 (growth factor receptor bound protein 10)

Gene list: Signaling By Insulin Receptor R-HSA-74752
